# neutropenia

Organism: Homo sapiens
Source: Harmonizome dataset HPO Gene-Disease Associations
Set type: phenotype
Association: gene-phenotype associations by mapping disease genes to disease phenotypes
Measurement: association by data aggregation

Genes (58):
- ABCD4 (ATP binding cassette subfamily D member 4)
- AGA (aspartylglucosaminidase)
- AP3B1 (adaptor related protein complex 3 subunit beta 1)
- BLNK (B cell linker)
- CASP10 (caspase 10)
- CD40 (CD40 molecule)
- CD40LG (CD40 ligand)
- CD79A (CD79a molecule)
- CIITA (class II major histocompatibility complex transactivator)
- CXCR4 (C-X-C motif chemokine receptor 4)
- ELANE (elastase, neutrophil expressed)
- FANCA (FA complementation group A)
- FANCC (FA complementation group C)
- FANCD2 (FA complementation group D2)
- FANCE (FA complementation group E)
- FANCG (FA complementation group G)
- FAS (Fas cell surface death receptor)
- FASLG (Fas ligand)
- FBXL4 (F-box and leucine rich repeat protein 4)
- FMO3 (flavin containing dimethylaniline monoxygenase 3)
- G6PC3 (glucose-6-phosphatase catalytic subunit 3)
- GATA1 (GATA binding protein 1)
- GATA2 (GATA binding protein 2)
- GFI1 (growth factor independent 1 transcriptional repressor)
- GSS (glutathione synthetase)
- HAX1 (HCLS1 associated protein X-1)
- ICOS (inducible T cell costimulator)
- IGHM (immunoglobulin heavy constant mu)
- JAGN1 (jagunal vesicle mediated transporter 1)
- LAMTOR2 (late endosomal/lysosomal adaptor, MAPK and MTOR activator 2)
- LBR (lamin B receptor)
- LMBRD1 (LMBR1 domain containing 1)
- MMAA (metabolism of cobalamin associated A)
- MMAB (metabolism of cobalamin associated B)
- MMACHC (metabolism of cobalamin associated C)
- PCCA (propionyl-CoA carboxylase subunit alpha)
- PCCB (propionyl-CoA carboxylase subunit beta)
- PGM3 (phosphoglucomutase 3)
- PIK3R1 (phosphoinositide-3-kinase regulatory subunit 1)
- PNP (purine nucleoside phosphorylase)
- RFX5 (regulatory factor X5)
- RFXANK (regulatory factor X associated ankyrin containing protein)
- RFXAP (regulatory factor X associated protein)
- RMRP (RNA component of mitochondrial RNA processing endoribonuclease)
- RPS19 (ribosomal protein S19)
- SBDS (SBDS ribosome maturation factor)
- SLC35A1 (solute carrier family 35 member A1)
- SLC37A4 (solute carrier family 37 member 4)
- SLC46A1 (solute carrier family 46 member 1)
- SMARCAL1 (SNF2 related chromatin remodeling annealing helicase 1)
- STK4 (serine/threonine kinase 4)
- STX11 (syntaxin 11)
- TAFAZZIN (tafazzin, phospholipid-lysophospholipid transacylase)
- TCN2 (transcobalamin 2)
- USB1 (U6 snRNA biogenesis phosphodiesterase 1)
- VPS13B (vacuolar protein sorting 13 homolog B)
- VPS45 (vacuolar protein sorting 45 homolog)
- WAS (WASP actin nucleation promoting factor)

Link: http://compbio.charite.de/hpoweb/showterm?id=HP:0001875
